pre-mRNA branch point binding
Homo sapiens, Gene Ontology annotations

Binding to a pre-mRNA branch point sequence, located upstream of the 3' splice site.

Identifier: GO:0045131
Parent terms: is a pre-mRNA binding
Aspect: molecular function
Evidence codes: IEA electronic annotation; IPI physical interaction; NAS non-traceable author statement

Genes annotated directly: enables, IEA (14):
Homo sapiens (human) HSALNT0278423, Homo sapiens (human) ncRNA, Homo sapiens (human) non-protein coding lnc-SERHL2-4:1, Homo sapiens (human) non-protein coding lnc-SERHL2-4:2, Homo sapiens (human) RNA, U12 small nuclear, LINC00471, LINC00910, LOC100128988, LOC107984784, LOC124904135, LOC124904137, LOC124905314, LOC124906376, OVAAL

Complexes and other annotated entities (68):
- ATOH7 (atonal bHLH transcription factor 7): enables, IEA
- HSALNT0014924: enables, IEA
- HSALNT0018251: enables, IEA
- HSALNT0018254: enables, IEA
- HSALNT0018255: enables, IEA
- HSALNT0035346: enables, IEA
- HSALNT0038318: enables, IEA
- HSALNT0042037: enables, IEA
- HSALNT0060239: enables, IEA
- HSALNT0073071: enables, IEA
- HSALNT0093117: enables, IEA
- HSALNT0103294: enables, IEA
- HSALNT0109713: enables, IEA
- HSALNT0127786: enables, IEA
- HSALNT0152574: enables, IEA
- HSALNT0166409: enables, IEA
- HSALNT0167266: enables, IEA
- HSALNT0196251: enables, IEA
- HSALNT0212732: enables, IEA
- HSALNT0240989: enables, IEA
- HSALNT0240990: enables, IEA
- HSALNT0251933: enables, IEA
- HSALNT0282298: enables, IEA
- HSALNT0296840: enables, IEA
- HSALNT0296844: enables, IEA
- HSALNT0296845: enables, IEA
- HSALNT0304129: enables, IEA
- HSALNT0304130: enables, IEA
- HSALNT0312743: enables, IEA
- HSALNT0338023: enables, IEA
- HSALNT0389894: enables, IEA
- HSALNT0389895: enables, IEA
- LHRI_LNC217.1: enables, IEA
- LHRI_LNC217.10: enables, IEA
- LHRI_LNC217.11: enables, IEA
- LHRI_LNC217.12: enables, IEA
- LHRI_LNC217.13: enables, IEA
- LHRI_LNC217.14: enables, IEA
- LHRI_LNC217.15: enables, IEA
- LHRI_LNC217.19: enables, IEA
- LHRI_LNC217.2: enables, IEA
- LHRI_LNC217.21: enables, IEA
- LHRI_LNC217.23: enables, IEA
- LHRI_LNC217.25: enables, IEA
- LHRI_LNC217.26: enables, IEA
- LHRI_LNC217.28: enables, IEA
- LHRI_LNC217.3: enables, IEA
- LHRI_LNC217.30: enables, IEA
- LHRI_LNC217.31: enables, IEA
- LHRI_LNC217.32: enables, IEA
- LHRI_LNC217.4: enables, IEA
- LHRI_LNC217.6: enables, IEA
- LHRI_LNC217.9: enables, IEA
- long intergenic non-protein coding RNA 471: enables, IEA
- non-coding RNA: enables, IEA
- non-protein coding lnc-FEZF2-3:1: enables, IEA
- non-protein coding lnc-RBM10-2:1: enables, IEA
- non-protein coding lnc-RBM10-2:2: enables, IEA
- non-protein coding lnc-SLC3A2-6:1: enables, IEA
- non-protein coding lnc-TSC22D2-8:1: enables, IEA
- novel transcript: enables, IEA
- ovarian adenocarcinoma amplified long non-coding RNA: enables, IEA
- ovarian adenocarcinoma amplified long non-coding RNA (OVAAL): enables, IEA
- ovarian adenocarcinoma amplified long non-coding RNA, transcript variant 2 (OVAAL): enables, IEA
- SF3B complex: enables, IPI PMID:27720643
- small nuclear RNA: enables, IEA
- snRNA-U2-related: enables, IEA
- U2 small nuclear ribonucleoprotein complex: enables, NAS PMID:31744343
